adult sugar-sensing neuron of hypocerebral ganglion
Drosophila melanogaster, Alliance of Genome Resources curated wild-type expression

Chemosensory neuron that has its soma in the hypocerebral ganglion and expresses the fructose receptor Gr43a (Miyamoto et al., 2012; Min et al., 2021). There are around 5 of these neurons per organism (Min et al., 2021).

Identifier: FBbt:00058027
Synonyms: adult enteric Gr43a sensory neuron; Gr43a neuron of adult hypocerebral ganglion
Parent terms: is a sugar-sensing neuron; is a adult gustatory receptor neuron; is a adult CNS neuron

Genes expressed here (1):
- Gr43a (Gustatory receptor 43a): (adult stage, in situ reporter) PMID:34912123
